Phenotype: blood vessel endothelium
Organism: Danio rerio
Source: ZFIN single-gene phenotypes, by affected structure or process
Aspect: zebrafish anatomy
The vascular endothelium that lines blood vasculature.
Identifier: ZFA:0005257
Parent terms: is a vascular endothelium
Child terms with annotated genes: continuous blood vessel endothelium (1); blood vessel endothelial cell (43)

Genes whose perturbation gives this phenotype (6):
- eng (endoglin): (decreased amount) WT + MO1-eng ZDB-PUB-200617-2
- ezh1 (enhancer of zeste 1 polycomb repressive complex 2 subunit): (spatial pattern) AB + MO1-ezh1 ZDB-PUB-210622-27; (increased amount) AB + MO1-ezh1 ZDB-PUB-210622-27; (increased amount) ezh1<b1394/+> ZDB-PUB-210622-27
- fzd4 (frizzled class receptor 4): (fused with blood vessel endothelium) fzd4<zf3345/zf3345>; y1Tg (AB) ZDB-PUB-191001-8
- pdx1 (pancreatic and duodenal homeobox 1): (cell-cell junction loose) pdx1<sa280/sa280>; y1Tg/+ ZDB-PUB-200229-10
- slc2a3a (solute carrier family 2 member 3a): (bicellular tight junction decreased object quality) WT + MO1-slc2a3a ZDB-PUB-110110-4; (adherens junction decreased object quality) WT + MO1-slc2a3a ZDB-PUB-110110-4
- tie1 (tyrosine kinase with immunoglobulin-like and EGF-like domains 1): (cell-cell junction mislocalised) s843Tg + MO1-tie1 ZDB-PUB-091120-8

Further genes annotated to more specific terms (44):
vegfaa mir-ntu1 tln1 ubiad1 kdrl stab2 slc39a5 ets1 krit1 lmo2 nostrin cds2 egfl7 uxt birc2 npas4l cxcr4a peak1 snrkb ptprb tm4sf1 ccm2 amot arhgef7b vps28
tmem33 prdm16 min cep41 cdh5 itga2b cad rab5c etsrp aplnrb plekhg5a stab1 dll4 egfl6 flt1 thsd7aa msna yjefn3 med14
